Quadriceps muscle atrophy
Homo sapiens, Human Phenotype Ontology gene annotations

Muscular atrophy involving the quadriceps muscle.

Identifier: HP:0009050
Synonyms: Wasting of quad muscles
Parent terms: is a Proximal lower limb amyotrophy
Child terms with annotated genes: Rectus femoris muscle atrophy (1)

Genes with this phenotype in their diseases (4):
- ADSS1 (adenylosuccinate synthase 1): Adenylosuccinate synthetase-like 1-related distal myopathy (ORPHA:482601, frequent)
- SMN1 (survival of motor neuron 1, telomeric): spinal muscular atrophy, type IV (OMIM:271150, 5/6)
- ANO5 (anoctamin 5): Miyoshi muscular dystrophy 3 (OMIM:613319, 7/12); autosomal recessive limb-girdle muscular dystrophy type 2L (OMIM:611307, 6/7); Anoctamin-5-related limb-girdle muscular dystrophy R12 (ORPHA:206549, frequent)
- SPTLC1 (serine palmitoyltransferase long chain base subunit 1): amyotrophic lateral sclerosis 27, juvenile (OMIM:620285, 1/1)

Further genes annotated to more specific terms (1):
- RYR1 (ryanodine receptor 1)
